# L-serine transport

Organism: Mus musculus
Source: Gene Ontology annotations
Aspect: biological process
Evidence codes: IBA biological aspect of ancestor; IEA electronic annotation; ISO sequence orthology; ISS sequence or structural similarity

The directed movement of L-serine, the L-enantiomer of 2-amino-3-hydroxypropanoic acid, into, out of or within a cell, or between cells, by means of some agent such as a transporter or pore.

Genes annotated directly (6):
- Sfxn1 (sideroflexin 1): involved in, ISS; IEA; ISO
- Sfxn3 (sideroflexin 3): involved in, IEA
- Slc1a4 (solute carrier family 1 (glutamate/neutral amino acid transporter), member 4): involved in, IBA; ISO; IEA
- Slc1a5 (solute carrier family 1 (neutral amino acid transporter), member 5): involved in, ISO
- Slc38a2 (solute carrier family 38, member 2): involved in, ISO; IEA
- Slc38a5 (solute carrier family 38, member 5): involved in, ISO; IEA

Identifier: GO:0015825
Parent terms: is a L-amino acid transport; is a serine transport
Child terms with annotated genes: L-serine import across plasma membrane (3)
